Organism: Mus musculus
Source: Rat Genome Database disease ontology annotations
Evidence codes: IAGP association of genotype and phenotype; ISO sequence orthology

Genes annotated directly (2):
- Cryaa (crystallin, alpha A): IAGP from MouseDO; ISO from CTD; ISO from OMIM; 1 more
- Pitx3 (paired-like homeodomain transcription factor 3): ISO PMID:9620774

Disease: cataract 9 multiple types
A cataract that has material basis in autosomal recessive or autosomal dominant inheritance of heterozygous or homozygous mutation in the CRYAA gene, which encodes alpha-A-crystallin, on chromosome 21q22.
Identifier: DOID:0110266
Synonyms: Cataract 9, multiple types, with or without microcornea; CRYAA-related disorder; CTRCT9
Parent terms: is a autosomal dominant disease; is a autosomal recessive disease; is a cataract
